Set: WHOLE BODY
Species: Homo sapiens
Database: Enrichr library TISSUES Experimental 2025
Set type: genes or proteins expressed in a tissue or cell type
Resource: https://tissues.jensenlab.org/Search

Genes (1536):
A1BG, A2M, AADAC, AARS1, AASS, AATF, ABAT, ABCA10, ABCA2, ABCA3, ABCA8, ABCB1, ABI3BP, ACAA1, ACADVL, ACO1, ACO2, ACOT2, ACRBP, ACSL1, ACSM5, ACSS2, ACSS3, ACTR1A, ACTR2,
ACTR3B, ACY1, ADCY1, ADD3, ADH1B, ADH1C, ADH5, ADH6, ADIPOR2, ADRB2, ADSS1, AEBP1, AFF1, AGGF1, AGL, AGMAT, AGR2, AGXT, AHCY, AHNAK2, AIMP1, AK2, AK3, AK4, AK5,
AKAP12, AKIRIN2, AKNA, AKR1C3, AKR7A3, ALAD, ALDH1A1, ALDH1A2, ALDH1L1, ALDH2, ALDH4A1, ALDH6A1, ALDH9A1, ALDOC, ALMS1, ALOXE3, AMBP, AMDHD1, AMER2, AMY1A, AMY1B, AMY1C, ANAPC13, ANK1, ANK2,
ANK3, ANKRD50, ANKS1B, ANXA1, ANXA11, ANXA3, ANXA4, ANXA5, ANXA7, AOC1, AOC3, AP1M2, AP2A1, AP2B1, AP2M1, APBA2, APCS, APEX1, APMAP, APOA1, APOA4, APOA5, APOBEC2, APOBR, APOE,
APOH, APOL5, AQP10, ARCN1, ARGFX, ARHGAP40, ARHGDIB, ARHGEF12, ARHGEF28, ARL3, ARL6IP1, ARL6IP5, ARPC1A, ARPC1B, ARPC5, ARRDC3, ASAH1, ASCL4, ASGR1, ASMT, ASTN1, ATAT1, ATF5, ATIC, ATL3,
ATP1A2, ATP1A3, ATP1B1, ATP2A2, ATP5F1A, ATP5ME, ATP5MF-PTCD1, ATP5PB, ATP5PD, ATP5PO, ATP6V0A2, ATP6V0A4, ATP6V0E1, ATP6V0E2, ATP6V1A, ATP6V1B2, ATRAID, AVPR1A, AZGP1, AZIN1, B4GALNT2, B4GALT5, BAG3, BBOX1, BCAS1,
BEND6, BEX3, BEX4, BGN, BHLHE40, BHMT, BHMT2, BIN2, BLCAP, BLVRB, BPGM, BPHL, BPIFB2, BRD2, BRDT, BSCL2, BTBD8, BTG2, BTG3, BTNL2, C1R, C1S, C4A, C4BPA, CA2,
CABYR, CACNA2D1, CALB1, CALHM4, CALR, CALU, CAMK2B, CAMKV, CAMSAP3, CANX, CAP1, CAPN2, CAPNS1, CAPZA1, CAPZA2, CAPZB, CASP14, CAVIN1, CAVIN4, CBR1, CCDC107, CCDC124, CCDC180, CCIN, CCL16,
CCL19, CCL2, CCL4L2, CCT3, CCT4, CCT5, CCT7, CCT8, CD163L1, CD2, CD200, CD22, CD300LD, CD36, CD52, CD83, CD9, CDC42SE1, CDCP2, CEBPB, CEBPZ, CEP126, CEP43, CES1, CFAP221,
CFAP299, CFAP92, CFHR1, CFL2, CGB1, CHCHD3, CHD1, CIB3, CIBAR1, CIMAP1B, CIMAP1C, CKAP4, CKB, CKM, CKMT2, CLDN20, CLDN24, CLDN34, CLEC10A, CLEC4D, CLEC7A, CLIC1, CLIC4, CLRN2, CLTC,
CLUH, CMBL, CMTM2, CMYA5, CNDP2, CNIH1, CNN1, CNN3, CNTNAP1, CNTROB, COL12A1, COL15A1, COL1A2, COL6A1, COL6A2, COLQ, COMT, COPA, COPB2, COPG1, COPS4, COPS6, COQ2, COQ5, CORO1C,
COX4I1, COX6B2, CPA1, CPNE3, CPT1B, CPT2, CRAT, CRHR2, CRIP2, CRNN, CRYL1, CS, CSDE1, CSE1L, CSRNP1, CSRNP2, CSRP3, CST9, CTDSP2, CTNNA1, CTSD, CUL4A, CUZD1, CWC22, CXCL8,
CYB5A, CYB5D1, CYB5R3, CYP11A1, CYP11B1, CYP17A1, CYP1B1, CYP26C1, CYP2B6, CYP2C8, CYP2C9, CYP3A4, CYP3A5, CYP4A11, CYREN, CYTH4, CYTIP, DAG1, DAOA, DBI, DBNL, DBT, DCTN1, DCTN2, DCXR,
DDAH1, DDAH2, DDB1, DDC, DDIT4, DDOST, DDX17, DDX27, DDX39B, DDX3X, DDX4, DDX41, DDX43, DEFB107B, DEFB113, DEFB115, DEFB116, DEFB118, DEFB125, DEFB126, DEFB135, DENND1C, DEPP1, DES, DGAT2,
DHX9, DKK1, DLGAP5, DMBT1, DNAJA4, DNAJC18, DNASE1L3, DNMT1, DNTTIP2, DOCK2, DOCK8, DPP3, DPPA3, DPYS, DPYSL2, DPYSL3, DRC7, DRD5, DSG2, DSG3, DSG4, DST, DSTN, DUOX2, DUSP5,
DUSP6, DYNAP, DYNC1H1, DYNC1LI2, DYNC2H1, DYNLL2, DYSF, ECH1, ECHS1, ECM2, ECRG4, EDF1, EEF1G, EEF2, EFR3B, EGR1, EGR3, EHD3, EHF, EIF2S1, EIF2S3, EIF2S3B, EIF3A, EIF3B, EIF3CL,
EIF3G, EIF3I, EIF4A1, EIF4A2, EIF4EBP3, EIF4G1, EIF4H, EIF5, ELAVL3, EMP1, ENO1, EPCAM, EPGN, EPHA6, EPHB6, EPHX1, EPS15L1, ERFE, ERP29, ERP44, ERVW-1, ESD, ESYT1, ETFB, ETV1,
EXOC3L4, EZR, F5, FABP1, FABP3, FABP4, FABP5, FAH, FAHD1, FAM120AOS, FAM151A, FAM163B, FAM168B, FAM187B, FARSB, FAT1, FAXDC2, FBLN2, FBXL5, FBXO34, FCAMR, FDFT1, FECH, FGA, FGF17,
FGF3, FGF6, FHAD1, FHL2, FKBP2, FKBP3, FLG, FLNA, FLNC, FLOT2, FMNL2, FMO1, FMO3, FN1, FOS, FOXB1, FOXE1, FOXI1, FRMD4A, FRRS1L, FRS3, FSBP, FUBP1, FUBP3, FXR1,
FYRD1, G6PC2, GABBR1, GADD45A, GADD45B, GALM, GALNT14, GANAB, GARS1, GATM, GCNT3, GDI1, GDI2, GET3, GFAP, GFI1B, GFM1, GHSR, GIMAP6, GJB4, GJD4, GLDC, GLG1, GLO1, GLS2,
GLYATL3, GNAI2, GNAT1, GNMT, GOLGA6L2, GOLGA8F, GOLGA8G, GOT2, GPBP1, GPBP1L1, GPC2, GPR139, GPR149, GPR31, GPR45, GPR52, GPSM3, GPX4, GRAMD1B, GRAPL, GRIA1, GRIN2A, GRIN3B, GRINA, GRK3,
GRK7, GRM3, GRPEL1, GRXCR1, GSG1, GSPT1, GSTA1, GSTA2, GSTA4, GSTA5, GSTO1, GSTT2B, GTF2H5, GTF2IRD2B, GYG1, H1-0, H1-2, H1-4, H2BW1, H3-5, H3-7, H4C7, HADH, HADHA, HAGH,
HAO2, HBA1, HBB, HDLBP, HEBP1, HEMGN, HEPN1, HES3, HEY1, HHEX, HINT1, HKDC1, HLTF, HMGB1, HMGCR, HMX2, HNRNPA1L2, HNRNPA2B1, HNRNPA3, HNRNPD, HNRNPH3, HNRNPK, HNRNPL, HNRNPM, HNRNPU,
HNRNPUL2, HOXD13, HP1BP3, HPD, HPR, HRC, HRH4, HSD11B1, HSD11B2, HSD17B10, HSD17B6, HSD3B2, HSP90AA1, HSP90AB1, HSP90B1, HSPA1A, HSPA1B, HSPA5, HSPA8, HSPA9, HSPB9, HSPD1, HTN3, HTR3E, HTRA3,
HUS1B, HYAL3, HYOU1, IARS1, ID1, IDH1, IDH2, IER2, IER3, IER5, IFI6, IFITM10, IFITM5, IFNA13, IFNA14, IFNA16, IFNA17, IFNA2, IFNA4, IFNA7, IFNA8, IFNE, IFNGR2, IFNL2, IFNL3,
IGF2R, IGLL5, IGSF10, IL17F, IL17RB, IL25, IL32, IL4I1, IL7R, ILF3, ILK, IMMT, IMPA1, IMPDH2, INPP5B, INPP5D, IPO8, IQGAP1, IRAG2, ISOC1, ITGA7, ITGAV, ITGB1, ITIH4, IVL,
JAKMIP2, JHY, JKAMP, JMJD8, JPH3, KARS1, KCNJ15, KCNK18, KCTD12, KCTD20, KDM2A, KERA, KHDC1, KHDC3L, KHDC4, KHDRBS1, KHSRP, KIAA0232, KIAA1210, KIAA2012, KIF21B, KIF23, KIF2C, KIF5A, KIF5B,
KIT, KLF10, KLF4, KLHL41, KLHL6, KLK4, KLK8, KMT2C, KMT2D, KNG1, KNL1, KNTC1, KPNA5, KPNB1, KPRP, KRABD1, KRI1, KRT1, KRT12, KRT20, KRT26, KRT27, KRT28, KRT33B, KRT35,
KRT36, KRT37, KRT38, KRT6B, KRT6C, KRT71, KRT74, KRT75, KRT77, KRT80, KRT84, KRT86, KRTAP12-1, KRTAP12-4, KRTAP19-8, KRTAP20-3, KRTAP20-4, KRTAP21-1, KRTAP21-3, KRTAP22-1, KRTAP22-2, KRTAP23-1, KRTAP24-1, KRTAP25-1, KRTDAP,
KTN1, LACTB2, LANCL1, LAP3, LAPTM4B, LAPTM5, LASP1, LCE2B, LCE2C, LCE2D, LCE5A, LCTL, LDHA, LDHAL6B, LDLRAD3, LDOC1, LEAP2, LENEP, LEUTX, LGALS1, LGALS14, LGALS4, LGI1, LHX5, LIM2,
LIMS4, LIX1, LKAAEAR1, LMCD1, LMNA, LMO2, LMOD1, LOC100288966, LOC112694756, LONP2, LPO, LPP, LPXN, LRPAP1, LRPPRC, LRRC26, LRRC47, LRRC53, LTA4H, LTB, LYRM4, LYZ, MACF1, MACROH2A1, MAGEB5,
MAGEH1, MAP1B, MAP4, MAP7, MAP7D2, MAPK4, MARCHF10, MARCHF8, MARCKS, MAT1A, MAT2A, MAT2B, MATN1, MB, MBD3L3, MBD3L4, MBD3L5, MBTD1, MC5R, MCAM, MCCC1, MCCD1, MDH2, MEDAG, METTL23,
METTL8, MFN2, MGAT4D, MIER3, MINAR2, MISP, MLEC, MLIP, MMD, MOK, MORN2, MORN5, MPHOSPH8, MRGPRD, MRGPRX1, MRO, MRPS22, MRPS5, MS4A18, MS4A6E, MS4A7, MSGN1, MSI2, MSL1, MTA3,
MTCL1, MUSTN1, MXI1, MYBPC1, MYBPC3, MYH10, MYH11, MYH6, MYH7, MYL2, MYL3, MYL7, MYLK, MYO10, MYOD1, MYOF, MYOM2, MYOM3, MYOZ2, MYPN, N4BP2L2, NAA60, NAALADL1, NAE1, NAGK,
NAIP, NANS, NAP1L1, NAP1L3, NAP1L4, NARS1, NCAM1, NCAN, NCEH1, NCR2, NDRG1, NDUFA10, NDUFA12, NDUFA13, NDUFA5, NDUFA7, NDUFA9, NDUFB10, NDUFB7, NDUFB9, NDUFS1, NDUFS2, NDUFS3, NDUFV1, NDUFV2,
NEB, NEDD8-MDP1, NELFCD, NELFE, NELL2, NES, NF1, NFE2L1, NFE2L2, NFS1, NFXL1, NGEF, NID2, NIPSNAP1, NIT2, NKTR, NLRP11, NLRP13, NME1-NME2, NME2, NMS, NNAT, NONO, NPB, NPEPPS,
NPFFR1, NPIPA5, NPLOC4, NPM1, NPS, NPSR1, NPTX1, NQO2, NREP, NRGN, NSD1, NTMT2, NTSR1, NUCB1, NUCB2, NUCKS1, NUDC, NUDT10, NXPE3, NYNRIN, OAZ1, OAZ3, OBSCN, OCIAD1, OGDHL,
OLA1, OLFM4, OLFML1, OPLAH, OPN4, OR10A7, OR10D3, OR10G3, OR10G7, OR10Q1, OR10V1, OR10X1, OR10Z1, OR11H4, OR1Q1, OR1S1, OR1S2, OR2A1, OR2A25, OR2K2, OR2S2, OR2T1, OR2T3, OR2T6, OR2Z1,
OR4C16, OR4C3, OR4C5, OR4D5, OR4F3, OR4K1, OR4K14, OR4K17, OR4K2, OR51A7, OR51B2, OR51F2, OR51G1, OR51M1, OR52E2, OR52I2, OR52N1, OR52N5, OR56B4, OR5L1, OR5V1, OR6B1, OR6B2, OR6B3, OR6C6,
OR6K3, OR6Q1, OR6T1, OR7C2, OR8B2, OR8B4, OR8S1, OR8U3, ORM2, OSGIN2, OTOP1, OTOS, OXCT1, P4HB, PABPC1, PABPC3, PABPC4, PACSIN2, PADI2, PADI3, PAFAH1B1, PAFAH1B2, PAH, PAICS, PAIP2B,
PALLD, PALM2AKAP2, PALM3, PAPOLB, PAQR5, PAQR6, PARK7, PARP15, PATE2, PAX4, PBK, PCBP1, PCBP2, PCCA, PCCB, PCNX1, PCSK4, PCYT2, PDCD1, PDCD5, PDCD6IP, PDCD7, PDE6H, PDLIM3, PDPR,
PDZK1, PEA15, PEBP1, PEX5L, PFKM, PFKP, PFN1, PGAM2, PGLYRP3, PGM1, PGM5, PHACTR3, PHB1, PHF13, PHF7, PHGR1, PHLPP1, PHYHIP, PIK3AP1, PILRB, PIPOX, PITPNA, PITPNM1, PITPNM3, PITX1,
PKDCC, PKM, PLAAT4, PLAAT5, PLCL1, PLEKHH3, PLEKHO1, PLGLB1, PLGLB2, PLIN2, PLIN3, PLK2, PLOD2, PLS3, PMCH, PMP22, PNLIPRP1, PNPO, PNRC1, PNRC2, POGZ, PON1, PON3, POPDC3, POSTN,
POTEB, POU2AF1, POU4F3, PPA1, PPA2, PPIB, PPIF, PPM1A, PPP1CB, PPP1R15B, PPP1R16B, PPP1R3C, PPP1R7, PPP2CB, PPP2R1A, PPT1, PRAME, PRB2, PRDM12, PRDX1, PRDX2, PRKAA2, PRKAR1A, PRKAR2B, PRKCG,
PRLH, PROK1, PRR13, PRR23B, PRR23C, PRR9, PRRC2B, PRXL2A, PSMA2, PSMA3, PSMA4, PSMA5, PSMA6, PSMB1, PSMB2, PSMB3, PSMB5, PSMB7, PSMC1, PSMC2, PSMC3, PSMC5, PSMD12, PSMD14, PSMD2,
PSMD4, PSMD8, PSME1, PSME2, PTBP1, PTCHD4, PTGER3, PTGES3, PTGR1, PTGS2, PTH2R, PTPN11, PTPN13, PTPRD, PTPRZ1, PURA, PVALB, PYGM, QARS1, QDPR, QPRT, QRFP, RAB10, RAB11A, RAB12,
RAB18, RAB2A, RAD23A, RAD23B, RAET1L, RAI1, RAN, RANBP1, RASD1, RASGRF2, RASSF8, RBBP7, RBL2, RBM44, RBM46, RBM4B, RBMX, RDH10, RDH12, RDH16, REEP5, RESP18, REXO2, RGS1, RGS2,
RHOC, RIC1, RIMBP3, RIPOR2, RLIM, RNASEK, RNF10, RNF128, RNF148, RNF152, RNF17, RNF4, RO60, ROCK2, ROGDI, RPL10A, RPL11, RPL12, RPL13A, RPL14, RPL15, RPL18, RPL19, RPL23A, RPL26,
RPL27, RPL3, RPL32, RPL35A, RPL5, RPL6, RPL9, RPLP0, RPN1, RPN2, RPS10-NUDT3, RPS12, RPS13, RPS14, RPS15A, RPS16, RPS17, RPS18, RPS19, RPS2, RPS3, RPS3A, RPS4X, RPS5, RPS6,
RPS7, RPS8, RPS9, RPSA, RRAS, RRBP1, RSRP1, RTCB, RTL4, RTN4, RTP2, RTRAF, S100A13, S100A8, SAA2-SAA4, SAMD15, SAMD8, SAMHD1, SAMM50, SARS1, SBDS, SCAP, SCARB1, SCGB2A1, SDR42E2,
SEC22B, SEC23A, SEC31A, SEC61A2, SELENBP1, SEM1, SEMG1, SEPTIN1, SEPTIN10, SEPTIN14, SEPTIN2, SEPTIN3, SEPTIN7, SEPTIN9, SERBP1, SERPINB1, SERPINB2, SERPINB4, SERPINB6, SERPINC1, SERPINE1, SFPQ, SFXN1, SFXN2, SFXN3,
SGO2, SH3GL2, SH3KBP1, SHLD1, SHMT2, SIAE, SIGLEC6, SIPA1L1, SIX1, SKOR1, SKP1, SLC12A1, SLC12A5, SLC13A1, SLC15A5, SLC20A1, SLC25A18, SLC25A20, SLC25A3, SLC25A4, SLC25A5, SLC25A6, SLC26A3, SLC27A1, SLC27A5,
SLC31A2, SLC34A2, SLC35F5, SLC35G5, SLC3A1, SLC52A1, SLC5A1, SLC5A4, SLC6A14, SLC6A17, SLC8A1, SLMAP, SLURP1, SLX1B, SMIM10, SMPD4, SMTN, SNRNP25, SNTA1, SNTN, SOD1, SOD3, SORBS1, SORBS2, SORD,
SPAG11A, SPDYC, SPDYE3, SPEG, SPESP1, SPG7, SPI1, SPIC, SPINK6, SPPL3, SPTBN1, SPTSSA, SQOR, SRI, SRSF1, SSBP1, ST13, ST6GAL1, STAC3, STK26, STK31, STMN2, STMN3, STMN4, STPG3,
STRBP, STX1A, STX1B, STX3, STXBP1, STXBP5, SUCLA2, SUCLG1, SUCLG2, SULT1A3, SULT1A4, SV2A, SYCP2, SYK, SYNCRIP, SYNDIG1L, SYNM, SYNPO, SYNPO2L, SYT5, SYT7, SYTL4, TAAR5, TACR3, TACSTD2,
TAGAP, TAGLN, TALDO1, TANC2, TARS1, TAS2R1, TAS2R42, TBC1D9, TBCA, TBCB, TC2N, TDRD6, TEKT2, TEN1, TENM2, TEX14, TFG, TFR2, TG, TGFBI, TGFBR3, TGM4, THRSP, TIMD4, TINAG,
TKT, TKTL2, TLN1, TLX1, TLX3, TMBIM4, TMC3, TMED10, TMED7, TMEM106A, TMEM114, TMEM116, TMEM123, TMEM14B, TMEM150B, TMEM156, TMEM167A, TMEM174, TMEM179, TMEM244, TMEM248, TMEM252, TMEM37, TMEM39A, TMEM42,
TMEM43, TMEM45A, TMEM52B, TMLHE, TMOD1, TNFAIP8L2-SCNM1, TNNI2, TNNT2, TNR, TNS1, TNXB, TP53AIP1, TP53INP1, TP53TG3F, TPD52L2, TPD52L3, TPH2, TPI1, TPM1, TPM2, TPM4, TPPP, TPSB2, TRAF3IP3, TRAP1,
TRIB2, TRIM24, TRIM25, TRIM54, TRPM7, TSACC, TSPO2, TTC12, TTC21A, TUFM, TXLNB, TXNDC5, TXNRD3, UACA, UBASH3B, UBD, UBE2L3, UBL3, UCHL1, UGCG, UGGT1, UGP2, UMAD1, UNC13B, UQCRC1,
UQCRC2, UQCRFS1, USO1, UTP15, UTP18, VAPA, VCAN, VCF2, VCL, VCP, VDAC3, VGLL3, VIM, VIRMA, VPS11, VPS29, VPS35, VSTM1, VTN, VWF, WARS1, WASF1, WBP1L, WDR35, WDR90,
WFDC10A, WFDC10B, WNT2, WNT8A, WWP1, XBP1, XKR7, XPOT, XRCC6, YBX2, YBX3, YPEL3, YTHDC1, YWHAH, YWHAZ, ZC3H11A, ZC3H18, ZDHHC22, ZFC3H1, ZFP36, ZGRF1, ZNF280B, ZNF285, ZNF333, ZNF33A,
ZNF436, ZNF487, ZNF548, ZNF559, ZNF595, ZNF705D, ZNF775, ZNF836, ZNF837, ZSWIM7, ZYX
